Organism: Homo sapiens
Source: CellMarker 2.0
Tissue: Retina
Condition: normal

Marker genes (3):
- FOS (Fos proto-oncogene, AP-1 transcription factor subunit): experiment (PMID 31653841)
- FTL (ferritin light chain): experiment (PMID 31653841)
- COL4A3 (collagen type IV alpha 3 chain): experiment (PMID 31653841)

Cell type: Macroglial cell, Retina
Cell Ontology: CL:0000126
Papers: Single-cell transcriptomic atlas of the human retina identifies cell types associated with age-related macular degeneration. Nature communications 2019 (PMID 31653841)
